Pseudomonas marginalis: curated Gene Ontology annotations
Source: UniProt-GOA
Evidence codes: IDA direct assay

extracellular region (cellular component, GO:0005576)
- aprA (Metallopeptidase AprA): located in, IDA

protein catabolic process (biological process, GO:0030163)
- aprA: involved in, IDA

metallopeptidase activity (molecular function, GO:0008237)
- aprA: enables, IDA
